DNA (cytosine-5-)-methyltransferase activity
Drosophila melanogaster, Gene Ontology annotations

Catalysis of the reaction: a 2'-deoxycytidine in DNA + S-adenosyl-L-methionine = a 5-methyl-2'-deoxycytidine in DNA + H+ + S-adenosyl-L-homocysteine.

Identifier: GO:0003886
Parent terms: is a S-adenosylmethionine-dependent methyltransferase activity; is a DNA-methyltransferase activity
Aspect: molecular function
Evidence codes: IDA direct assay; IMP mutant phenotype

Genes annotated directly (1):
- Mt2 (Methyltransferase 2): enables, IDA PMID:12819212; IMP (part of DNA methylation-dependent constitutive heterochromatin formation) PMID:19412177
